Cell type: Ciliated airway epithelial cell, Lung, Lung Adenocarcinoma
Species: Homo sapiens
Database: CellMarker 2.0
Papers: Decoding the multicellular ecosystem of lung adenocarcinoma manifested as pulmonary subsolid nodules by single-cell RNA sequencing. Science advances 2021 (PMID 33571124)
Tissue: Lung
Condition: Lung Adenocarcinoma

Marker genes (1):
- TPPP3 (tubulin polymerization promoting protein family member 3): experiment (PMID 33571124)
